Organism: Mus musculus
Source: RegNetwork

Targets (22):
Tcf3, Ssbp4, Cited4, Ep300, Nlrp5, Pcbd1, Hoxd3, Foxp1, Ewsr1, Ooep, Nfe2, Khdc3, Ssbp3, Tlx3, Alx4, Zfp275, Maml1, Hoxa2, Wwtr1, Ncoa3, Zfp473, Mixl1

Regulator: Tle6 (transducin-like enhancer of split 6)
